Gene list: area
Species: Homo sapiens
Database: Harmonizome dataset GeneRIF Biological Term Annotations
Description: A 2-D extent quality inhering in a bearer by virtue of the bearer's two dimensional extent.. An area is a size quality which describes the two dimensional extent of a material entity. (Experimental Factor Ontology, EFO_0001696)
Set type: biological term
Association: gene-biological term associations from literature-supported statements describing functions of genes
Measurement: association by literature curation

Genes (364):
MIR140, VKORC1, LPL, NOS3, ALK, GSTP1, FKTN, GDF15, ACTN4, RPTOR, TNFSF13B, CYP21A2, PTGS2, DMD, RPGR, HBA1, SLC17A6, FMR1, PLSCR1, TPI1, NR1I2, TRPV4, ACE, MIR191, GCG,
SFN, DES, RLN3, TLR4, NTF3, PIR, HCN1, DRD2, CST3, IHH, UCP2, ACTN3, CRP, MEFV, CD44, INS, ACO2, BGLAP, JST, TOX3, VWF, FLOT1, TGFBR3, PDCD1, TP63,
PPIL1, LPA, DENND2B, ADAM10, RELN, SP1, GNB3, VPREB1, KIF11, HCRTR1, B3GAT2, DST, MDM2, EPHX1, CHRNA7, NQO1, F11, PON2, NF1, SLC25A3, CSPG4, CCND1, TGFB1, PPY, CCKBR,
GAD1, PLA2G2A, KLHL1, IL10, XRCC1, MGMT, CYP1A1, CR1, MYH1, ATP5F1A, ICAM1, SLC12A2, PTPN1, ACHE, TEK, EDAR, B2M, CTLA4, DPYSL2, JARID2, HBB, GBA1, SULT1A1, CCN2, TNFRSF11A,
NPY, DCTN2, HNF1A, ADH1B, MECP2, CDK5, SNCA, TUBA1A, PON1, ANOS1, BROX, ULBP2, NRAS, DLD, IL1RN, CDKN2A, SLC38A2, KDR, SNW1, PPARG, MCOLN1, PARP1, RGS4, GPCPD1, UGT1A6,
EFNA2, RELA, FABP2, TUBB, TP53, MUC16, SDHC, MAP3K2, LEPR, SLC4A1, COL1A2, DAG1, ZW10, SERPINE1, CCR2, SOD1, NAMPT, APPL1, CYP2E1, SERPINA12, OPA1, IL6R, BRAF, PAH, MMP2,
FCGR2A, HLA-DQB1, NAT1, AR, CAV1, ALOX5, MSH2, FOXP3, ANKH, YWHAG, LGALS1, RASSF5, UGT1A7, ENO2, ORM1, CYP11B2, MTHFR, IL21, ABCA4, F9, SH2B1, AGO3, SRD5A2, FABP4, SUMO3,
RPIA, DUOX2, EGF, SLC22A3, GH1, VTN, ATOH7, ALDH2, CACNA1C, ERBIN, MACF1, MICA, DSG1, VGF, CXCL10, HNRNPC, RTN4, ACE2, BRMS1, BACE1, F3, TFF3, SLC6A4, MAP2, TPM3,
SUMO2, CTNND1, IL1B, LEP, FLT1, PRDX6, AKT1, MAOA, ADAM17, MCM2, FGF21, BMP7, APOL1, COMT, IGF1, CYP3A5, TUBA1B, GSTM1, ADAM12, CAT, GCK, GRM3, CD274, GHRL, AMD1,
ALDOC, UGT1A8, CALCA, CASP1, UGT1A9, MYH9, IGF2, S100B, IL17A, MLPH, ABCA1, NME1, HTR1A, PAX6, IFNG, CYP2A6, PHB1, SUMO1, IL13, ADRB2, PRKCQ, PINK1, QDPR, ATP6V1A, FYN,
HRAS, ATP7B, TLR3, CAMK2A, ORM2, FOSL1, FBXO32, NRG1, AGTR1, FUS, F7, SQSTM1, RP2, CARD10, LRRK2, IDH1, INHA, STON2, CCL2, ERBB2, APOBEC3G, PTEN, NPPB, ABCC2, GAPDH,
HBG2, MTOR, SLC12A3, GNAT2, GAD2, CFI, AQP4, ESR1, GRM2, VEGFA, CKB, TUBB3, PCNA, HGS, EDN1, BRCA2, TAAR1, VSIG4, MAPKAPK2, GJB2, ADH1C, CYP2D6, EDNRB, HTR2A, FEZF2,
FHIT, PEBP1, ADIPOQ, ADRA2A, HLA-DRB1, CETP, ATM, CXCL12, APOE, DUOX1, CYP2C9, LMNA, CYP4F2, GSTT1, IL6, UCP1, MFN2, ABCB1, H19, LOX, EGFR, HCRTR2, BDNF, MAPT, BCL2,
SYT17, RAB27A, GFAP, SHBG, NDUFS1, OTX2, PARK16, EFNA1, ALB, IGH, SULT2B1, NTRK2, JUNB, CYP2C19, PAPPA, STAT3, TBX3, PRKN, ASPSCR1, NOTCH3, VCP, DISC1, SPHK1, DEPTOR, LOXL1,
APP, NNT, TRIM13, TNF, SORCS1, ACAT1, TNFRSF11B, F2R, FTO, NAT2, ATG3, KISS1, TRIM63, PGAM1
